# negative regulation of DNA-templated DNA replication

Organism: Drosophila melanogaster
Source: Gene Ontology annotations
Aspect: biological process
Evidence codes: IMP mutant phenotype

Any process that stops, prevents, or reduces the frequency, rate or extent of DNA-dependent DNA replication.

Genes annotated directly (2):
- Rif1 (Rap1 interacting factor 1): involved in, IMP PMID:30277458
- SuUR (Suppressor of Under-Replication): involved in, IMP PMID:30277458

Further genes annotated to more specific terms (6):
CG10336, esg, Pka-C1, tim, timeout, wg

Identifier: GO:2000104
Synonyms: negative regulation of DNA-dependent DNA replication
Parent terms: is a negative regulation of DNA replication; is a regulation of DNA-templated DNA replication
Regulates: negatively regulates DNA-templated DNA replication
Child terms with annotated genes: negative regulation of DNA endoreduplication (2); replication fork arrest (4); negative regulation of mitochondrial DNA replication (1)
